GO term: RNA processing
Species: Candida tropicalis MYA-3404
Database: Gene Ontology annotations
Description: Any process involved in the conversion of one or more primary RNA transcripts into one or more mature RNA molecules.
Identifier: GO:0006396
Parent terms: is a primary metabolic process; part of gene expression; part of RNA biosynthetic process
Child terms with annotated genes: RNA 5'-end processing (5); rRNA processing (18); mRNA processing (18); tRNA processing (34); RNA splicing (14); snRNA processing (3); RNA 3'-end processing (3); sno(s)RNA processing (1); regulatory ncRNA processing (1)
Aspect: biological process
Evidence codes: IEA electronic annotation

Genes annotated directly: acts upstream of or within, IEA (27):
CDL1, CTRG_00025, CTRG_00060, CTRG_00317, CTRG_00454, CTRG_00733, CTRG_00781, CTRG_01006, CTRG_01402, CTRG_01627, CTRG_02553, CTRG_03289, CTRG_03547, CTRG_03553, CTRG_03803, CTRG_04074, CTRG_04943, CTRG_06175, DCR1, LHP1, MRPL3, PRP39, PRP42, PUS4, RCL1,
RRP6, TRM2

Further genes annotated to more specific terms (66):
ERB1, CTRG_01091, SEN2, LIG1, CTRG_00433, CTRG_02562, CTRG_01391, CTRG_06236, SPB1, CTRG_01554, RPP1, UTP21, NCS2, CTRG_03551, PRP8, SSU72, CTRG_02267, CTRG_05688, CTRG_00381, POP4, MTO1, MSF1, CTRG_03240, TPT1, CTRG_05956,
CTRG_04125, CTRG_01011, ABD1, NOP1, GAR1, SMM1, CTRG_01418, CTRG_01720, TRM12, TSR1, CTRG_01147, CTRG_00358, CTRG_00764, CTRG_01540, SEN1, SMX4, DBR1, PRP45, CTRG_03709, CTRG_01416, CGT1, UTP13, CTRG_05384, DUS4, CTRG_01273,
IRE1, CTRG_03476, CET1, CTRG_00195, TRM1, CTRG_03421, CTRG_05298, CTRG_05758, CTRG_01094, CTRG_02079, CTRG_00375, THG1, GCR3, DIM1, MPP10, CTRG_05878
